GDP-D-glucose phosphorylase activity
Macaca mulatta, Gene Ontology annotations

Catalysis of the reaction: GDP-alpha-D-glucose + phosphate = alpha-D-glucose-1-phosphate + GDP.

Identifier: GO:0080048
Synonyms: GDP:glucose-1-phosphate guanyltransferase activity; glucose-1-phosphate guanylyltransferase (GDP) activity
Parent terms: is a guanylyltransferase activity
Aspect: molecular function
Evidence codes: IBA biological aspect of ancestor; IEA electronic annotation

Genes annotated directly (1):
- GDPGP1 (GDP-D-glucose phosphorylase 1): enables, IBA; IEA
